Transcription factor: SPIB (Spi-B transcription factor)
Species: Homo sapiens
Database: ChEA3 tissue library, prostate
Content: genes co-expressed with the factor in samples of this tissue

Co-expressed genes (300):
RGS21 POU2AF2 HMX3 POU2F3 PSD2 RGS13 AVIL HMX2 TUBB2B HEPACAM2 BMX MATK PIK3R5 CORO2B IRAG2 IGHV5-78 NOXO1 LIN28B OLIG1 GUCA1A DAZ2 TRPM5 KCNB2 RP11-330H6.5 GNG13
SH2D6 ALKAL1 CNPY1 GNAT3 ATP2A3 HLA-DPB2 DRD5 DRD5P2 DMRTB1 DRD5P1 LZTS1 CNR1 TLX3 HTR3E MYBPC2 HCK CH17-13I23.2 APOBEC1 MFNG ALOX5 AVPR2 DGKI MIR9-1HG GFI1B USP41P
PRSS29P CPB1 KCNJ4 OLIG2 TTYH1 RP11-529A4.12 IL17RB DPYSL5 CHAT CNTN6 NKAIN1P1 RCOR2 BNIP5 TAMALIN COL9A3 PLA2G4A H1-9P UBE2QL1 RBM38 DPYSL3 RP11-118B18.3 HOXC5 RSPO4 FADS2B TSPAN12
DAZ1 CRB3P1 SCN3A ISM2 NCF4 ARHGAP4 PDCL2 CENPV CCL25 TMEM108 RP11-546B8.6 OPCML KCNIP4 MYCN OGDHL PDE2A NMU PLCB2 BIK ARNT2 NRTN GRIK2 TUBA1A UCP2 HOXA2
CCNP HOXC10 CORO7 SMTNL2 ALPK3 ABCB9 KCNH3 HOXA4 ARHGEF19 USH1C NEUROG1 SOX2 ASCL2 INSM1 ACTG1P22 TMPRSS5 ZNF804A RP5-1187M17.10 RAB33A REC8 RP11-358N4.3 UBTFL1 SERPINF2 OLFM3 CBFA2T3
DIRAS2 RP11-345F18.1 HOXC11 LANCL3 CEACAM19 LIMD2 DNAI2 CRYBB1 GPC2 RBFOX1 OR13A1 CLPSL2 CALHM1 RP11-540B6.2 HSPA2 VAV1 RP11-313C15.2 HAP1 DCLK2 NUS1P2 ST6GALNAC5 IGHVII-60-1 C6orf15 TNFSF8 C7orf33
SPSB4 TAGLN3 OVOL3 INTS6L GAS7 KLHDC7A TAS1R3 PROX1 RP11-448K10.1 MRPS35P3 YWHABP1 ACTL8 FAT3 QPRT SULT4A1 ESX1 DAZ4 CENPUP2 LRRC56 SLC18A3 CORO1A KCNH2 ANO2 CSK CLEC17A
RASSF6 WSCD1 CBLN1 PLEKHJ1 PAK3 MT3 RPL34P17 GOLGA7B TRIM53AP TSPOAP1 LINGO1 PLEKHG7 CERK SRL GAB2 CMAHP TLR9 RP11-540B6.3 ACTG1P18 AC006539.2 AGRP IGKV3D-7 IL33 ENO3 HAUS1P3
HOXC4 CSF2RB KCNG2 PROM1 RP11-165D20.1 ME3 MORC1 SAP25 DGKZ HERC2P10 MSRB1P1 PLD6 ALLC CNIH2 PLPP2 OLIG3 CTD-2545M3.6 COXFA4L2 TSPAN32 APBA2 DZANK1 DLL3 TMPRSS3 PIMREG IGLV7-35
SYNE3 RP11-331N16.1 RP11-481A20.8 ARL9 RP11-616M22.9 CARMIL3 AB019438.66 RP9P VMA22 PDZD7 OR7E83P NHLH2 ARMCX2 GRK5 IMP4 PCBP4 MLLT11 ZNF428 HOXA1 KCNQ4 IGDCC3 TCP11X2 PALD1 CPSF4L TMEM74B
TSPAN11 GLP1R CXXC5 RAB11FIP4 STAC3 SYK CDH6 PTGS1 VANGL2 EMILIN3 CSRP2 CASP9 HCN4 CASP6 DSCAML1 CNP TFF3 VPS37B ORAI2 IGKV1D-43 CA14 RP11-616M22.10 IGSF9 ARHGAP22 C16orf86
RP11-83M16.4 VWDE RP11-763B22.7 PINLYP SPINDOC CYRIA AC018641.7 SPHK2 KCNN3 SVOPL ITPRID1 MACROH2A2 RP11-465B22.3 RP11-656G20.1 HOXA3 TMSB4XP8 RP4-738P11.4 SLIT1 PBXIP1 RASAL1 ZFP42 CNDP1 NAALADL1 RPS6KL1 ADAM1A
